# response to cisplatin

Organism: Macaca mulatta
Source: Gene Ontology annotations
Aspect: biological process
Evidence codes: IEA electronic annotation

Any process that results in a change in state or activity of a cell or an organism (in terms of movement, secretion, enzyme production, gene expression, etc.) as a result of a cisplatin stimulus.

Genes annotated directly (1):
- NXPE3 (neurexophilin and PC-esterase domain family member 3): involved in, IEA

Further genes annotated to more specific terms (2):
DDX11, TIMELESS

Identifier: GO:0072718
Parent terms: is a response to chemical
Child terms with annotated genes: cellular response to cisplatin (2)
